Ethanol Fermentation
Rattus norvegicus, SMPDB, Enrichment Map gene sets

Identifier: SMP0002356
Note: members projected from human orthologs

Genes (4):
- Gpi (glucose-6-phosphate isomerase)
- Pfkp (phosphofructokinase, platelet)
- Pkm (pyruvate kinase M1/2)
- Tpi1l2 (triosephosphate isomerase 1 like 2)
